positive regulation of skeletal muscle hypertrophy
Homo sapiens, Gene Ontology annotations

Any process that activates or increases the frequency, rate or extent of skeletal muscle hypertrophy.

Identifier: GO:1904206
Synonyms: up regulation of skeletal muscle hypertrophy; up-regulation of skeletal muscle hypertrophy; upregulation of skeletal muscle hypertrophy
Parent terms: is a positive regulation of muscle hypertrophy; is a positive regulation of muscle adaptation; is a regulation of skeletal muscle hypertrophy
Regulates: positively regulates skeletal muscle hypertrophy
Aspect: biological process
Evidence codes: IEA electronic annotation; ISS sequence or structural similarity

Genes annotated directly (1):
- MYMK (myomaker, myoblast fusion factor): involved in, ISS; IEA
